biomineral tissue development
Bos taurus, Gene Ontology annotations

Formation of hard tissues that consist mainly of inorganic compounds, and also contain a small amounts of organic matrices that are believed to play important roles in their formation.

Identifier: GO:0031214
Parent terms: is a tissue development; part of animal organ development
Child terms with annotated genes: bone mineralization (22); tooth mineralization (7); otolith mineralization (3)
Aspect: biological process
Evidence codes: IDA direct assay; IEA electronic annotation

Genes annotated directly (6):
- ANXA6 (annexin A6): involved in, IDA PMID:18597635
- MEPE (matrix extracellular phosphoglycoprotein): involved in, IEA
- FAM20A (FAM20A golgi associated secretory pathway pseudokinase): involved in, IEA
- DDR2 (discoidin domain receptor tyrosine kinase 2): involved in, IEA
- ALPL (alkaline phosphatase, biomineralization associated): involved in, IDA PMID:18597635
- ANXA2 (annexin A2): involved in, IDA PMID:18597635

Further genes annotated to more specific terms (29):
P31098, PHOSPHO1, CYP27B1, PTH, SBDS, OTOP1, IGF1, AMELX, CER1, FAM20C, ANKH, COL1A1, IFITM5, OC90, PTHLH, MMP13, ASPN, ALOX15, FBXL15, ATF4, AMELY, ATG4B, CLEC3B, CCDC154, LGR4,
IBSP, PRICKLE1, STIM1, SPP1
